# MC-1010

Organism: Homo sapiens
Source: Harmonizome dataset COSMIC Cell Line Gene Mutation Profiles
Set type: cell line
Association: gene-cell line associations by mutation of gene in cell line
Measurement: gene mutation by data aggregation

cell line derived from haematopoietic_and_lymphoid_tissue (Catalogue of Somatic Mutations In Cancer)

Genes (231):
CWH43 KIAA1671 RFC1 ADAMTSL2 DNAI1 IKBIP SPAG17 PAPOLB ACSM5 DOK1 SV2A ZNF23 CCDC88C ZNF611 RALGAPB GMCL1 ZNF99 ASAP2 EIF2AK4 TENM2 ZNF692 NMD3 ZSCAN31 KIR2DL1 TMC2
CXCL3 RBMS3 MDN1 CTU2 CHD3 CDH20 TMEM63C CATSPER3 TRIM45 MFRP PIWIL3 CNOT12 TNIP3 TNFRSF10D PTPRZ1 SLC25A44 MPND A2ML1 DRC7 PCDHGA3 SOX5 UNC50 EYA4 SGK1 NAA38
KATNIP KRIT1 USP54 ZNF845 ALDH8A1 SMPD4 MTIF2 UBAP2L LYSMD4 MYH3 XPO6 PIKFYVE LRCH4 GPR39 NRG3 MYOF BRF1 ZCWPW1 DAB2 EPPK1 ADD3 AKNAD1 RYR1 CILP2 SLC8A1
NPHS1 EXOC3 UGT2B28 HIBADH BMPR1B DCHS2 FOXC2 TRIML1 NEK4 RTL8A ABCC12 BNIP1 RERE TASP1 ANKAR PNCK TNC MEGF8 TACC2 NUDT8 CREBBP NMUR2 KLHL30 DNAI7 PNLIPRP3
CTCFL WWOX GAREM1 RELN IGSF21 TCP11L2 CYP4F12 KCNJ1 MTUS2 LDLR ABCA4 SUMF1 LEFTY2 STEAP3 TECTA ZFHX4 EMILIN1 MS4A14 TMEM121B PDK2 NASP RBPJ HSP90AB1 PDZRN3 YIF1A
DEPDC1B AGAP1 EPX PMP2 TNFRSF10B SS18L1 ALDH1L1 IBTK AFAP1 IMPDH2 ARID1B ZSCAN30 KIF1A SLC10A2 HCAR2 CCDC74A YTHDC1 HMGCS2 MPRIP ADAMTS9 TEX15 COL18A1 SERINC4 UBA6 MYO7B
CWC27 RNF31 FCHSD2 TGFB1I1 AFDN OVOL1 FRYL CPT1A KRT82 SLC22A13 CAVIN4 USP2 LRRC26 FAT3 CRYL1 HYI OR52N1 PDZRN4 ARNT2 HADHA ADGB GRID2 ZNF804B DYTN EIF2AK1
COG3 LARP7 SGSH PSG8 CPA1 CIC EFCAB6 OBSL1 SNAPC4 HERC2 NAGA KIR2DL3 TTC39A RIT1 USP4 EPHA6 SMG7 TOP3A KCNAB3 CYBA EPS15L1 CPSF1 MOGS ULK2 RC3H2
AP4E1 SORCS1 FBF1 CFAP100 CSNK1A1L TRPM7 NHERF4 ABCA12 MRPS12 FCGBP UPB1 KLRG2 MYO9A DMD RSAD1 ERCC6 SH3GLB1 LCA5 CCDC144BP HEATR5A WNK1 GINS2 WDR76 DNAI2 ITGAX
ADGRE3 CYP2C19 PELI1 COPB2 TTN RGS22
